# Migrating interneuron, Brain

Organism: Mus musculus
Source: singleCellBase
Tissue: Brain

Markers, PMID 32650816 (7):
Adarb2 Dlx1 Dlx2 Dlx5 Dlx6 Foxp2 Lhx6

Papers: DISC:a highly scalable and accurate inference of gene expression and structure for single-cell transcriptomes using semi-supervised deep learning
